Set: AP1 adaptor complex
Species: Homo sapiens
Database: Harmonizome dataset CORUM Protein Complexes
Description: A heterotetrameric AP-type membrane coat adaptor complex that consists of beta1, gamma, mu1 and sigma1 subunits and links clathrin to the membrane surface of a vesicle; vesicles with AP-1-containing coats are normally found primarily in the trans-Golgi network. In at least humans, the AP-1 complex can be heterogeneric due to the existence of multiple subunit isoforms encoded by different genes (gamma1 and gamma2, mu1A and mu1B, and sigma1A, sigma1B and sigma1C). (Gene Ontology, GO_0030121)
Link: http://mips.helmholtz-muenchen.de/genre/proj/corum/complexdetails.html?id=36
Set type: protein complex
Association: protein-protein complex associations from curated complexes
Measurement: association by literature curation

Genes (8):
- AP1B1 (adaptor related protein complex 1 subunit beta 1)
- AP1G1 (adaptor related protein complex 1 subunit gamma 1)
- AP1G2 (adaptor related protein complex 1 subunit gamma 2)
- AP1M1 (adaptor related protein complex 1 subunit mu 1)
- AP1M2 (adaptor related protein complex 1 subunit mu 2)
- AP1S1 (adaptor related protein complex 1 subunit sigma 1)
- AP1S2 (adaptor related protein complex 1 subunit sigma 2)
- AP1S3 (adaptor related protein complex 1 subunit sigma 3)
